Organism: Homo sapiens
Source: Human Phenotype Ontology gene annotations

Genes with this phenotype in their diseases (2):
- DMP1 (dentin matrix acidic phosphoprotein 1): Autosomal recessive hypophosphatemic rickets (ORPHA:289176, very frequent)
- ENPP1 (ectonucleotide pyrophosphatase/phosphodiesterase 1): Autosomal recessive hypophosphatemic rickets (ORPHA:289176, very frequent)

Further genes annotated to more specific terms (73):
IL6, RRAGD, AQP2, LZTFL1, CD46, REN, LPIN1, XDH, BBS2, CLCNKB, PLVAP, TMEM67, CCR6, CCN2, MUC1, CFB, SON, ATP1A1, KCNJ5, DNM1L, FBXO22, SLC5A2, KCNJ10, IRF5, CLCNKA,
ACE, HLA-DRB1, NEK8, SLC22A12, CILK1, MT-CO3, MYH11, OBSCN, MAGED2, PKHD1, RYR1, CLDN10, AGT, BSND, SARS2, PAX4, NPHP1, CAV1, HNF1A, NPHP4, SLC25A20, CLDN16, SLC12A3, FAM20A, SLC41A1,
CFI, PBX1, CASR, UMOD, THBD, APRT, PLD4, DZIP1L, AVPR2, CTNS, PAX2, CYP24A1, AGTR1, CFH, NPHP3, CFHR1, MT-CO1, KCNJ1, GALNT3, C3, SLC12A1, SLC34A1, CFHR3

Phenotype: Abnormality of renal excretion
An altered ability of the kidneys to void urine and/or specific substances.
Identifier: HP:0011036
Parent terms: is a Abnormal renal physiology
Child terms with annotated genes: Impaired renal uric acid clearance (2); Decreased renal tubular phosphate excretion (1); Abnormal urine output (70); Elevated fractional excretion of urate (1)
